Organism: Homo sapiens
Source: GenCC gene-disease validity submissions

Genes (1):
- L2HGDH (L-2-hydroxyglutarate dehydrogenase): definitive (autosomal recessive, Ambry Genetics); strong (autosomal recessive, Labcorp Genetics (formerly Invitae)) PMID:16134148 PMID:17475916; supportive (autosomal recessive, Orphanet) PMID:20052767; definitive (autosomal recessive, G2P) PMID:15385440 PMID:19911013; 1 more

Disease: L-2-hydroxyglutaric aciduria
Identifier: MONDO:0009370
